microRNA set: zinc ion transmembrane transporter activity (GO:0005385)
Species: Homo sapiens
Database: miEAA, GO Annotations indirect mature

microRNAs (489):
hsa-let-7b-5p, hsa-let-7d-5p, hsa-miR-1-3p, hsa-miR-101-3p, hsa-miR-103a-3p, hsa-miR-105-5p, hsa-miR-106a-5p, hsa-miR-106b-5p, hsa-miR-107, hsa-miR-1178-3p, hsa-miR-1184, hsa-miR-1207-5p, hsa-miR-1225-3p, hsa-miR-1226-3p, hsa-miR-1227-3p, hsa-miR-1227-5p, hsa-miR-1228-3p, hsa-miR-1229-3p, hsa-miR-122b-5p, hsa-miR-1231, hsa-miR-1233-3p, hsa-miR-1237-3p, hsa-miR-124-3p, hsa-miR-1247-3p, hsa-miR-1248,
hsa-miR-1250-3p, hsa-miR-1252-3p, hsa-miR-126-3p, hsa-miR-1260b, hsa-miR-1262, hsa-miR-1277-5p, hsa-miR-128-1-5p, hsa-miR-128-2-5p, hsa-miR-128-3p, hsa-miR-1281, hsa-miR-1289, hsa-miR-129-5p, hsa-miR-1298-5p, hsa-miR-1299, hsa-miR-1303, hsa-miR-1305, hsa-miR-130b-5p, hsa-miR-1321, hsa-miR-1323, hsa-miR-133a-5p, hsa-miR-135a-3p, hsa-miR-135a-5p, hsa-miR-135b-5p, hsa-miR-137-3p, hsa-miR-139-5p,
hsa-miR-140-3p, hsa-miR-142-3p, hsa-miR-142-5p, hsa-miR-143-3p, hsa-miR-144-3p, hsa-miR-1468-3p, hsa-miR-148a-5p, hsa-miR-148b-3p, hsa-miR-151a-5p, hsa-miR-151b, hsa-miR-153-5p, hsa-miR-155-5p, hsa-miR-1587, hsa-miR-15a-5p, hsa-miR-15b-3p, hsa-miR-15b-5p, hsa-miR-16-5p, hsa-miR-17-5p, hsa-miR-1827, hsa-miR-185-5p, hsa-miR-186-5p, hsa-miR-187-5p, hsa-miR-18a-3p, hsa-miR-190a-3p, hsa-miR-1910-3p,
hsa-miR-1913, hsa-miR-1915-3p, hsa-miR-192-3p, hsa-miR-192-5p, hsa-miR-193b-3p, hsa-miR-195-5p, hsa-miR-196a-5p, hsa-miR-196b-5p, hsa-miR-1976, hsa-miR-199a-3p, hsa-miR-199b-3p, hsa-miR-19a-3p, hsa-miR-19a-5p, hsa-miR-19b-1-5p, hsa-miR-19b-2-5p, hsa-miR-19b-3p, hsa-miR-203a-3p, hsa-miR-203b-3p, hsa-miR-204-5p, hsa-miR-205-5p, hsa-miR-2052, hsa-miR-20a-5p, hsa-miR-20b-5p, hsa-miR-211-3p, hsa-miR-211-5p,
hsa-miR-2113, hsa-miR-214-3p, hsa-miR-215-5p, hsa-miR-216a-3p, hsa-miR-218-1-3p, hsa-miR-218-5p, hsa-miR-221-3p, hsa-miR-221-5p, hsa-miR-222-5p, hsa-miR-224-3p, hsa-miR-2276-5p, hsa-miR-2355-5p, hsa-miR-2467-3p, hsa-miR-25-3p, hsa-miR-2681-5p, hsa-miR-2682-3p, hsa-miR-26b-5p, hsa-miR-29a-3p, hsa-miR-29b-3p, hsa-miR-29c-3p, hsa-miR-302a-5p, hsa-miR-30c-1-3p, hsa-miR-30c-5p, hsa-miR-31-3p, hsa-miR-3117-5p,
hsa-miR-3120-3p, hsa-miR-3127-5p, hsa-miR-3128, hsa-miR-3129-5p, hsa-miR-3133, hsa-miR-3134, hsa-miR-3140-5p, hsa-miR-3150b-3p, hsa-miR-3160-3p, hsa-miR-3163, hsa-miR-3180, hsa-miR-3180-3p, hsa-miR-3184-5p, hsa-miR-3189-3p, hsa-miR-3191-5p, hsa-miR-3194-5p, hsa-miR-3196, hsa-miR-32-5p, hsa-miR-323a-5p, hsa-miR-324-3p, hsa-miR-324-5p, hsa-miR-331-3p, hsa-miR-335-3p, hsa-miR-335-5p, hsa-miR-33a-3p,
hsa-miR-33a-5p, hsa-miR-33b-5p, hsa-miR-340-5p, hsa-miR-342-3p, hsa-miR-346, hsa-miR-361-5p, hsa-miR-3611, hsa-miR-3612, hsa-miR-3613-3p, hsa-miR-3614-3p, hsa-miR-3619-5p, hsa-miR-3620-5p, hsa-miR-363-3p, hsa-miR-3646, hsa-miR-3655, hsa-miR-3667-3p, hsa-miR-367-3p, hsa-miR-3674, hsa-miR-3679-3p, hsa-miR-3680-3p, hsa-miR-3681-3p, hsa-miR-3689a-5p, hsa-miR-3689b-5p, hsa-miR-3689d, hsa-miR-3689e,
hsa-miR-3689f, hsa-miR-3714, hsa-miR-371b-5p, hsa-miR-373-5p, hsa-miR-374b-3p, hsa-miR-375-3p, hsa-miR-377-3p, hsa-miR-377-5p, hsa-miR-378g, hsa-miR-378j, hsa-miR-382-3p, hsa-miR-3907, hsa-miR-3929, hsa-miR-3934-3p, hsa-miR-3943, hsa-miR-3945, hsa-miR-3975, hsa-miR-410-3p, hsa-miR-423-3p, hsa-miR-423-5p, hsa-miR-424-5p, hsa-miR-4252, hsa-miR-4253, hsa-miR-4257, hsa-miR-4270,
hsa-miR-4279, hsa-miR-4280, hsa-miR-4286, hsa-miR-4287, hsa-miR-4288, hsa-miR-4291, hsa-miR-4297, hsa-miR-4306, hsa-miR-4307, hsa-miR-4313, hsa-miR-432-3p, hsa-miR-4327, hsa-miR-4424, hsa-miR-4441, hsa-miR-4446-5p, hsa-miR-4469, hsa-miR-4474-3p, hsa-miR-4478, hsa-miR-4484, hsa-miR-4485-5p, hsa-miR-4487, hsa-miR-4490, hsa-miR-4492, hsa-miR-4498, hsa-miR-4501,
hsa-miR-4506, hsa-miR-450b-5p, hsa-miR-4511, hsa-miR-4515, hsa-miR-4519, hsa-miR-4524a-5p, hsa-miR-4524b-3p, hsa-miR-4524b-5p, hsa-miR-4530, hsa-miR-4534, hsa-miR-4537, hsa-miR-4539, hsa-miR-455-3p, hsa-miR-4640-5p, hsa-miR-4644, hsa-miR-4645-3p, hsa-miR-4649-3p, hsa-miR-4652-3p, hsa-miR-4656, hsa-miR-4662a-5p, hsa-miR-4663, hsa-miR-4668-5p, hsa-miR-4675, hsa-miR-4680-5p, hsa-miR-4684-3p,
hsa-miR-4684-5p, hsa-miR-4685-3p, hsa-miR-4691-3p, hsa-miR-4695-5p, hsa-miR-4701-3p, hsa-miR-4708-5p, hsa-miR-4720-3p, hsa-miR-4720-5p, hsa-miR-4722-3p, hsa-miR-4722-5p, hsa-miR-4724-5p, hsa-miR-4726-5p, hsa-miR-4728-3p, hsa-miR-4729, hsa-miR-4731-5p, hsa-miR-4732-5p, hsa-miR-4735-3p, hsa-miR-4739, hsa-miR-4741, hsa-miR-4742-3p, hsa-miR-4743-3p, hsa-miR-4747-3p, hsa-miR-4755-5p, hsa-miR-4756-5p, hsa-miR-4761-5p,
hsa-miR-4763-3p, hsa-miR-4766-5p, hsa-miR-4768-3p, hsa-miR-4768-5p, hsa-miR-4770, hsa-miR-4772-3p, hsa-miR-4779, hsa-miR-4780, hsa-miR-4781-3p, hsa-miR-4782-5p, hsa-miR-4784, hsa-miR-4789-3p, hsa-miR-4793-3p, hsa-miR-4799-3p, hsa-miR-4804-3p, hsa-miR-484, hsa-miR-485-5p, hsa-miR-488-3p, hsa-miR-496, hsa-miR-497-3p, hsa-miR-497-5p, hsa-miR-4999-5p, hsa-miR-5001-5p, hsa-miR-5006-3p, hsa-miR-5011-5p,
hsa-miR-503-3p, hsa-miR-507, hsa-miR-508-5p, hsa-miR-5089-5p, hsa-miR-510-3p, hsa-miR-511-5p, hsa-miR-5186, hsa-miR-518a-5p, hsa-miR-5190, hsa-miR-5192, hsa-miR-519a-3p, hsa-miR-519b-3p, hsa-miR-519c-3p, hsa-miR-519d-3p, hsa-miR-520f-5p, hsa-miR-522-3p, hsa-miR-526b-3p, hsa-miR-526b-5p, hsa-miR-527, hsa-miR-539-5p, hsa-miR-542-3p, hsa-miR-545-3p, hsa-miR-545-5p, hsa-miR-548aa, hsa-miR-548ac,
hsa-miR-548aj-5p, hsa-miR-548an, hsa-miR-548ap-3p, hsa-miR-548aw, hsa-miR-548bb-3p, hsa-miR-548d-3p, hsa-miR-548f-5p, hsa-miR-548g-5p, hsa-miR-548h-3p, hsa-miR-548o-3p, hsa-miR-548t-3p, hsa-miR-548v, hsa-miR-548x-5p, hsa-miR-548z, hsa-miR-557, hsa-miR-5571-5p, hsa-miR-558, hsa-miR-5581-5p, hsa-miR-5584-3p, hsa-miR-5584-5p, hsa-miR-5588-5p, hsa-miR-5589-5p, hsa-miR-5590-3p, hsa-miR-5680, hsa-miR-5682,
hsa-miR-5689, hsa-miR-5692a, hsa-miR-5696, hsa-miR-5706, hsa-miR-579-3p, hsa-miR-580-3p, hsa-miR-582-5p, hsa-miR-591, hsa-miR-6069, hsa-miR-6081, hsa-miR-6086, hsa-miR-6088, hsa-miR-6128, hsa-miR-6134, hsa-miR-615-3p, hsa-miR-616-5p, hsa-miR-6165, hsa-miR-619-3p, hsa-miR-619-5p, hsa-miR-623, hsa-miR-627-3p, hsa-miR-632, hsa-miR-634, hsa-miR-635, hsa-miR-642a-5p,
hsa-miR-646, hsa-miR-6499-3p, hsa-miR-650, hsa-miR-6502-3p, hsa-miR-6506-5p, hsa-miR-6511a-5p, hsa-miR-6511b-5p, hsa-miR-6512-3p, hsa-miR-6516-5p, hsa-miR-655-5p, hsa-miR-659-3p, hsa-miR-664b-3p, hsa-miR-665, hsa-miR-6715b-3p, hsa-miR-6720-5p, hsa-miR-6727-3p, hsa-miR-6728-3p, hsa-miR-6734-3p, hsa-miR-6736-5p, hsa-miR-6740-3p, hsa-miR-6742-3p, hsa-miR-6744-5p, hsa-miR-6746-5p, hsa-miR-6747-3p, hsa-miR-6749-3p,
hsa-miR-6752-3p, hsa-miR-6754-5p, hsa-miR-6755-5p, hsa-miR-6757-3p, hsa-miR-6758-3p, hsa-miR-6762-5p, hsa-miR-6764-5p, hsa-miR-6768-3p, hsa-miR-6771-5p, hsa-miR-6774-5p, hsa-miR-6776-3p, hsa-miR-6776-5p, hsa-miR-6778-3p, hsa-miR-6780b-3p, hsa-miR-6781-3p, hsa-miR-6787-3p, hsa-miR-6788-3p, hsa-miR-6792-5p, hsa-miR-6799-5p, hsa-miR-6801-3p, hsa-miR-6806-5p, hsa-miR-6807-5p, hsa-miR-6808-5p, hsa-miR-6810-3p, hsa-miR-6811-5p,
hsa-miR-6816-5p, hsa-miR-6819-3p, hsa-miR-6828-5p, hsa-miR-6829-5p, hsa-miR-6830-3p, hsa-miR-6832-3p, hsa-miR-6832-5p, hsa-miR-6833-3p, hsa-miR-6838-5p, hsa-miR-6839-5p, hsa-miR-6840-3p, hsa-miR-6841-5p, hsa-miR-6845-5p, hsa-miR-6851-5p, hsa-miR-6858-3p, hsa-miR-6862-5p, hsa-miR-6868-3p, hsa-miR-6871-3p, hsa-miR-6873-5p, hsa-miR-6877-3p, hsa-miR-6880-5p, hsa-miR-6882-3p, hsa-miR-6884-5p, hsa-miR-6886-3p, hsa-miR-6889-3p,
hsa-miR-6890-3p, hsa-miR-6892-3p, hsa-miR-6893-5p, hsa-miR-7-5p, hsa-miR-7106-3p, hsa-miR-7108-5p, hsa-miR-7158-3p, hsa-miR-7158-5p, hsa-miR-7160-5p, hsa-miR-761, hsa-miR-762, hsa-miR-766-3p, hsa-miR-7703, hsa-miR-7705, hsa-miR-7846-3p, hsa-miR-7847-3p, hsa-miR-7849-3p, hsa-miR-7851-3p, hsa-miR-7853-5p, hsa-miR-8058, hsa-miR-8066, hsa-miR-8073, hsa-miR-8077, hsa-miR-8080, hsa-miR-8082,
hsa-miR-8485, hsa-miR-875-3p, hsa-miR-877-5p, hsa-miR-888-5p, hsa-miR-889-5p, hsa-miR-891b, hsa-miR-9-5p, hsa-miR-922, hsa-miR-92a-3p, hsa-miR-92b-3p, hsa-miR-93-5p, hsa-miR-938, hsa-miR-940, hsa-miR-96-5p
